Gene list: PMC8346236-NIHMS1724355-supplement-6.xlsx-HBEC Down genes-Tead peaks-Downregulated Genes In HBEC siYapTaz With Tead Binding At Promoters
Species: Homo sapiens
Database: Enrichr library Rummagene signatures
Study: PMC8346236
Set type: gene sets mined from supplementary tables of open-access papers
Resource: https://rummagene.com/

Labelled down (21):
FSTL3, JDP2, DUSP14, AFMID, YAP1, TENT5B, LYPD6, SERPINA3, TRIM16L, TRIM16, CDK6, FBLN5, MBOAT2, PDPN, ARAP2, SLC34A2, CDH3, DEPP1, CDC42EP1, RAB32, CAVIN3
